Organism: Saccharomyces cerevisiae S288C
Source: Gene Ontology annotations
Aspect: biological process
Evidence codes: IEA electronic annotation

Genes annotated directly (1):
- TUB2 (beta-tubulin): involved in, IEA

Further genes annotated to more specific terms (84):
NUD1, BIL1, ARC35, KIP1, IQG1, SAC6, HOF1, LMO1, SRV2, DYN1, BUD6, TEF2, VIK1, BIK1, WHI2, RDI1, AIP1, BZZ1, COF1, RHO4, ARC18, RHO1, MYO2, LSB5, VPS1,
MSB3, END3, SPC97, SLM2, BIM1, RAX2, TPM1, GRH1, RHO5, MYO5, TUB4, LAS17, KIP2, TEF1, AIP5, ENT4, ENT1, BOI2, MSB4, RHO2, RGA1, BNI1, STU1, TPM2, BNR1,
PBS2, CIN8, SLA2, KIP3, CRN1, ARC19, ARP2, PRK1, SPC98, SCP1, ENT2, MYO1, ARK1, SIW14, ARF3, CDC42, BNI5, IRC15, GCS1, MYO4, SPC72, MYO3, SLM1, RHO3, ARC15,
ARC40, TWF1, AKL1, ENT5, YSC84, ARP3, BOI1, RVS161, STU2

GO term: supramolecular fiber organization
A process that is carried out at the cellular level which results in the assembly, arrangement of constituent parts, or disassembly of a supramolecular fiber, a polymer consisting of an indefinite number of protein or protein complex subunits that have polymerised to form a fiber-shaped structure.
Identifier: GO:0097435
Parent terms: is a cellular component organization
Child terms with annotated genes: actin filament organization (67); microtubule depolymerization (5); cytoplasmic microtubule organization (9); microtubule polymerization (11); amyloid fibril formation (1)
